serine phosphorylation of STAT protein
Mus musculus, Gene Ontology annotations

The process of introducing a phosphate group to a serine residue of a STAT (Signal Transducer and Activator of Transcription) protein.

Identifier: GO:0042501
Parent terms: is a peptidyl-serine phosphorylation; part of regulation of receptor signaling pathway via JAK-STAT
Aspect: biological process
Evidence codes: IDA direct assay; IMP mutant phenotype; ISO sequence orthology

Genes annotated directly (5):
- Cdk5 (cyclin dependent kinase 5): acts upstream of or within, IDA PMID:15096606
- Mir301 (microRNA 301): acts upstream of or within, IMP PMID:22517757
- Il24 (interleukin 24): involved in, ISO
- Cdk5r1 (cyclin dependent kinase 5, regulatory subunit 1): acts upstream of or within, IDA PMID:15096606
- Fam3c (FAM3 metabolism regulating signaling molecule C): acts upstream of or within, IDA PMID:37226685
